Set: NCI-H1975
Species: Homo sapiens
Database: Enrichr library DepMap CRISPR GeneDependency CellLines 2023
Set type: genes whose CRISPR knockout reduces the fitness of a cancer cell line
Resource: https://depmap.org/

Genes (437):
ANKRD11, NUPR2, ZBTB7A, IER2, RELA, RGPD4, FAM25A, UNC50, ERBB2, COG4, COIL, MRPL12, SSBP3, VPS54, RPS2, ALG10B, ZFP36L2, EXOC8, ZSWIM8, PDCD6IP, COMMD6, ZRANB2, THAP5, OR1E2, SOCS3,
ARHGAP11A, PDCL3, DPH2, MED7, COXFA4, CEPT1, FOXM1, UBC, NDUFB1, CNOT9, ANKRD52, SREBF1, NFRKB, SMIM3, TRIM25, OR7G2, INS, SLC25A19, CSDE1, USP18, WWTR1, VPS29, DPH1, DLST, KPNA2,
CARM1, OR6C6, RSAD1, ARMC5, NCOA4, INTS4, COG6, ASCC3, CHTOP, WARS2, DPM2, EIF5B, SUMO2, PRPF40B, RPL36A, TWNK, GOLGA6L6, EAF1, BCDIN3D, TIGD1, SMARCA4, LCE2C, FRG2C, MEN1, GGNBP2,
FOXO3, INTS13, NDUFA2, GAS2L2, BRD2, PRUNE1, EIPR1, LDLR, GAB1, COX6B1, BRAT1, OR4D2, MTCH2, PIK3CA, KCTD10, COQ2, C18ORF21, NDUFS1, KDM8, DPY30, MIB1, MED25, TOX4, C7orf25, RABL2A,
VPS36, CWC25, RCE1, RAB10, SMG1, VPS52, NAA35, MARCHF9, EXOC4, SLC6A8, OR4K1, RPL6, PTK2, KCNJ9, GRAP, CENPO, UBIAD1, GET1, PRAMEF18, RBM5, RHOA, PRRC2A, ISCA1, TRMT61A, DNAJC19,
AVPR1A, MRPL18, RAD23A, ENSA, RRN3, DCTN1, EEF1AKMT3, NKX2-1, HSD17B10, IDH3A, BIRC6, EIF5AL1, NSMCE2, OR7G1, OXSM, NUP58, MRPS15, WDR70, KRT8, SCNM1, SELENOH, LIN37, GPAT2, ZC3H3, DICER1,
MRPS18C, ARID2, SERF2, HEMK2, BRCA2, STK11, MAST1, MEAF6, H1-2, RXRA, YME1L1, UBE4B, RARS2, EGLN1, NXT1, TAFAZZIN, KMT2A, PRDX2, CD2BP2, VCL, H2BC3, RAD51B, MRPL19, ZBTB39, MRE11,
ADAT3, BRAP, KMT5B, ASH2L, RAB1A, SGPP1, DPM3, PNKP, NPM1, CCDC47, RAB18, MRPS18B, GMNN, RPL15, SHC1, NACA2, PARS2, RPL7L1, ELAVL1, CHTF8, RBM33, FOXA2, MRPS35, ORC3, OR4D9,
MRPL28, YWHAZ, POLR1G, RGP1, HSPA13, ZFC3H1, HMGN1, KRTAP4-3, ALG10, CTDNEP1, MRPS17, HECTD1, INHBE, OR7G3, LDB1, CORO6, GOLGA8N, NRDC, KRAS, ELOF1, FCGR1A, INTS14, LSM14A, TFAP4, ZNF285,
PSMG1, RNF40, SPAG5, C9orf78, NDUFS2, POGZ, RBM27, ATP5PO, CIRSR, PYURF, CYB561, FOSL1, HEATR6, ARPC2, RPL35A, UTP14A, ZNF479, GOLGA8R, MBNL1, HNRNPA1L2, FBXW9, TUBD1, SLC3A2, TIPARP, FAF2,
CYFIP1, LMNA, KHSRP, RPL23A, KMT2D, SETD5, BRD7, OS9, THRAP3, AGAP2, RANBP1, CUL2, EEF1A1, PIGH, GFM1, SVBP, RARG, MRPL23, PC, TLCD1, KIF2C, PDZD4, ZNF143, SLC25A38, ENDOG,
MBTPS2, STRADA, CSH2, KDSR, LGALS9, GAGE12H, NCOR1, MYG1, BRPF1, TIAL1, ATP5ME, ASNS, TMEM242, DAND5, DNAJB6, COASY, NOA1, C1D, MCMBP, MRPL16, TRAPPC13, EIF3K, RPL13A, LARS2, MTA2,
C17orf58, AGAP9, LARP4, MRPS27, PDS5A, CNOT11, CCDC93, KRTAP21-1, ALG5, DDX1, TSC22D2, RPS10, AQP7, MTMR4, TMEM41B, H2AC8, PDCD5, MRPS31, HSF1, KEAP1, ITGAV, NGLY1, DPY19L2, TSFM, AMY2A,
RBBP7, DNAJA1, RPL21, WDR26, ZC3H13, MT1G, GOLT1B, TM2D2, C1QBP, UBE2H, NCKAP1, EGFR, NDUFA6, RB1CC1, DROSHA, MICOS10, SPATA31A7, COG7, PROCA1, EHMT2, NPEPPS, LCE1F, WDR83OS, JUNB, SAP130,
MRPL15, CDCA3, ICE2, MRPL20, LIMD2, RPSA, H3C11, ZFP36L1, TUBB4B, IMMT, UBB, SNRPD3, GOT2, SNRPA, WDR36, PTDSS1, SRRM2, VMA21, HAPLN2, GOLGA8M, SEPTIN14, PITRM1, NASP, DOT1L, QRSL1,
TOR1AIP2, THOC6, TPRKB, PPHLN1, ATP23, LAGE3, PHKG1, FKBP1A, STRC, EARS2, AARS2, KATNB1, PIK3R4, MRPS26, UQCRB, SHLD2, CCDC144A, CITED4, RAB6A, LIN54, TMSB10, REV3L, HNRNPA1, TWF1, STX10,
SEC23IP, MAEA, VOPP1, SCYL1, SPRR1B, POLR2M, MRPS6, ATP5PF, MRPS25, GGTLC1, CEP97, DIDO1, MARCHF5, UBA6, TMEM167A, ATXN10, CRYGD, EXOC2, LRP1, MRPL58, RCC1L, EIF1AY, GLMN, RNF168, RAB7A,
MLX, LEMD2, INTS15, YIPF2, MTFMT, ZNF273, SPCS1, CENPP, TSPAN31, RCOR1, KRTAP10-1, TRMT10C
